microRNA set: GO0071347 cellular response to interleukin 1
Species: Mus musculus
Database: miEAA, miRWalk GO mature

microRNAs (5):
- mmu-miR-324-3p
- mmu-miR-124-3p
- mmu-miR-122-5p
- mmu-miR-9-5p
- mmu-miR-425-5p
